CUL3 (Homo sapiens): relations recorded in curated interaction databases (part 2 of 4)

CUL3 interacts with FKBP2 (BioGRID) [PMID 35563538]; FKBP8 (IntAct/BioGRID) [PMID 21145461, 35563538]; FLAD1 (BioGRID) [PMID 35563538]; FLCN (BioGRID) [PMID 35563538]; FLII (BioGRID) [PMID 35563538]; FLNA (IntAct/BioGRID) [PMID 21145461, 35563538]; FLNB (BioGRID) [PMID 35563538, 35831314]; FLNC (IntAct/BioGRID) [PMID 21145461]; FLOT2 (IntAct/BioGRID) [PMID 26949739]; FMOD (BioGRID) [PMID 25011449]; FMR1 (IntAct) [PMID 21145461]; FN3KRP (IntAct/BioGRID) [PMID 21145461]; FNIP1 (BioGRID) [PMID 35563538]; FOLR1 (IntAct/BioGRID) [PMID 21988832]; FRAS1 (BioGRID) [PMID 35563538]; FSBP (BioGRID) [PMID 35563538]; FSTL1 (BioGRID) [PMID 35563538]; FSTL4 (BioGRID) [PMID 35563538]; FTSJ1 (IntAct/BioGRID) [PMID 21145461]; FTSJ3 (IntAct/BioGRID) [PMID 21145461, 26949739]; FUBP1 (IntAct/BioGRID) [PMID 21145461]; FUCA1 (IntAct/BioGRID) [PMID 21145461]; FUCA2 (IntAct/BioGRID) [PMID 21145461]; FURIN (BioGRID) [PMID 35563538]; FUS (IntAct/BioGRID) [PMID 21145461, 35563538].
CUL3 interacts with FXR1 (IntAct/BioGRID) [PMID 21145461]; FXR2 (IntAct/BioGRID) [PMID 21145461]; G3BP1 (IntAct/BioGRID) [PMID 21145461]; G3BP2 (IntAct/BioGRID) [PMID 21145461]; GABARAP (IntAct/BioGRID) [PMID 20562859, 25684205]; GABARAPL1 (IntAct/BioGRID) [PMID 20562859, 25684205]; GABARAPL2 (IntAct/BioGRID) [PMID 20562859, 25684205]; GALK1 (IntAct/BioGRID) [PMID 21145461, 35563538]; GAN (IntAct/BioGRID) [PMID 15983046, 21145461, 31944090, 35563538, 35831314]; GANAB (BioGRID) [PMID 35563538]; GAPDH (IntAct/BioGRID) [PMID 21145461, 35563538]; GAPVD1 (BioGRID) [PMID 35563538]; GARRE1 (BioGRID) [PMID 35563538]; GART (IntAct/BioGRID) [PMID 21145461, 35563538, 35831314]; GAS6 (BioGRID) [PMID 35563538]; GBF1 (BioGRID) [PMID 35563538]; GCAT (IntAct/BioGRID) [PMID 21145461, 35563538]; GCC2 (BioGRID) [PMID 35563538]; GCDH (BioGRID) [PMID 35563538]; GCLC (BioGRID) [PMID 35563538]; GCLM (IntAct/BioGRID) [PMID 21145461]; GCN1 (BioGRID) [PMID 35563538]; GDI2 (BioGRID) [PMID 35563538]; GEMIN4 (BioGRID) [PMID 35563538]; GEMIN5 (IntAct/BioGRID) [PMID 21145461].
CUL3 interacts with GEMIN6 (BioGRID) [PMID 35563538]; GEMIN7 (BioGRID) [PMID 35563538]; GEN1 (BioGRID) [PMID 35563538]; GFER (BioGRID) [PMID 35563538]; GFPT1 (BioGRID) [PMID 35563538]; GFPT2 (IntAct/BioGRID) [PMID 21145461]; GGCX (BioGRID) [PMID 35563538]; GGNBP2 (BioGRID) [PMID 35563538]; GID8 (BioGRID) [PMID 35563538]; GLA (BioGRID) [PMID 35563538]; GLCCI1 (BioGRID) [PMID 35563538]; GLI2 (BioGRID) [PMID 27477274]; GLI3 (BioGRID) [PMID 35563538]; GLMN (BioGRID) [PMID 22405651, 34878901, 35563538, 35831314]; GLUD1 (IntAct/BioGRID) [PMID 21145461, 35563538]; GLUL (BioGRID) [PMID 35831314]; GMCL1 (IntAct/BioGRID) [PMID 21145461, 25416956, 31515488, 32296183]; GMCL2 (BioGRID) [PMID 25011449]; GMDS (BioGRID) [PMID 35563538]; GMEB2 (BioGRID) [PMID 35563538]; GMNN (BioGRID) [PMID 35563538]; GMPPA (IntAct/BioGRID) [PMID 21145461]; GMPS (IntAct/BioGRID) [PMID 21145461]; GNAL (BioGRID) [PMID 35563538]; GNAS (BioGRID) [PMID 35563538].
CUL3 interacts with GNB1 (BioGRID) [PMID 34342229]; GNB1L (BioGRID) [PMID 35563538]; GNE (BioGRID) [PMID 35563538]; GNL3 (IntAct/BioGRID) [PMID 21145461, 35563538]; GNL3L (BioGRID) [PMID 35563538]; GOLGA6A (BioGRID) [PMID 35563538]; GORASP2 (BioGRID) [PMID 22863883]; GPATCH4 (IntAct/BioGRID) [PMID 21145461]; GPHN (BioGRID) [PMID 35563538]; GPI (BioGRID) [PMID 35563538]; GPN1 (IntAct/BioGRID) [PMID 21145461, 35563538]; GPN3 (BioGRID) [PMID 35563538]; GPRASP2 (IntAct/BioGRID) [PMID 21145461]; GPS1 (IntAct/DIP/BioGRID/HPRD) [PMID 11337588, 21145461, 27029275, 28514442, 33961781, 34591642 and 3 more]; GPSM1 (IntAct/BioGRID) [PMID 21145461]; GPT2 (IntAct/BioGRID) [PMID 21145461]; GPX4 (BioGRID) [PMID 35563538]; GRB2 (IntAct/BioGRID) [PMID 21145461]; GRIP1 (BioGRID) [PMID 35563538]; GRN (BioGRID) [PMID 35563538]; GRPEL2 (BioGRID) [PMID 35563538]; GRSF1 (IntAct/BioGRID) [PMID 21145461]; GRWD1 (IntAct/BioGRID) [PMID 21145461, 35563538]; GSTM3 (BioGRID) [PMID 35563538]; GSTP1 (IntAct/BioGRID) [PMID 21145461].
CUL3 interacts with GTF2H2 (BioGRID) [PMID 35563538]; GTF2H2C (BioGRID) [PMID 35563538]; GTF2H2C_2 (BioGRID) [PMID 35563538]; GTF2I (IntAct/BioGRID) [PMID 21145461, 35563538, 35831314]; GTF3C1 (BioGRID) [PMID 35563538]; GTF3C3 (BioGRID) [PMID 35563538]; GTF3C4 (BioGRID) [PMID 35563538]; GTF3C5 (IntAct/BioGRID) [PMID 21145461, 35563538]; GTF3C6 (BioGRID) [PMID 35563538]; GTPBP1 (IntAct/BioGRID) [PMID 21145461]; GTPBP2 (BioGRID) [PMID 35563538]; GTPBP3 (BioGRID) [PMID 35563538]; GVINP1 (IntAct) [PMID 21145461]; GVQW3 (BioGRID) [PMID 35563538]; H1-10 (BioGRID) [PMID 35563538]; H1-2 (IntAct/BioGRID) [PMID 21145461, 35563538]; H1-3 (BioGRID) [PMID 35563538]; H2AC18 (BioGRID) [PMID 35563538]; H2AC19 (BioGRID) [PMID 35563538]; H2AZ2 (IntAct/BioGRID) [PMID 21145461]; H2BC10 (IntAct/BioGRID) [PMID 25281560, 35563538]; H2BC21 (IntAct/BioGRID) [PMID 21145461]; H2BC3 (BioGRID) [PMID 35563538]; H2BC4 (IntAct/BioGRID) [PMID 25281560, 35563538]; H2BC6 (IntAct/BioGRID) [PMID 25281560, 35563538].
CUL3 interacts with H2BC7 (IntAct/BioGRID) [PMID 25281560, 35563538]; H2BC8 (IntAct/BioGRID) [PMID 25281560, 35563538]; H3-3A (BioGRID) [PMID 35563538]; H3-3B (BioGRID) [PMID 35563538]; H4C1 (BioGRID) [PMID 21145461, 35563538]; H4C11 (BioGRID) [PMID 21145461, 35563538]; H4C12 (BioGRID) [PMID 21145461, 35563538]; H4C13 (BioGRID) [PMID 21145461, 35563538]; H4C14 (BioGRID) [PMID 21145461, 35563538]; H4C15 (BioGRID) [PMID 21145461, 35563538]; H4C16 (BioGRID) [PMID 21145461, 35563538]; H4C2 (BioGRID) [PMID 21145461, 35563538]; H4C3 (BioGRID) [PMID 21145461, 35563538]; H4C4 (BioGRID) [PMID 21145461, 35563538]; H4C5 (BioGRID) [PMID 21145461, 35563538]; H4C6 (BioGRID) [PMID 21145461, 35563538]; H4C8 (BioGRID) [PMID 21145461, 35563538]; H4C9 (BioGRID) [PMID 21145461, 35563538]; HACD3 (BioGRID) [PMID 21145461, 35563538]; HADHA (BioGRID) [PMID 35563538]; HADHB (BioGRID) [PMID 35563538]; HAT1 (IntAct/BioGRID) [PMID 21145461]; HAUS4 (BioGRID) [PMID 35563538]; HAUS6 (BioGRID) [PMID 35563538]; HAUS8 (BioGRID) [PMID 35563538].
CUL3 interacts with HAX1 (IntAct/BioGRID) [PMID 21145461, 35563538]; HBS1L (IntAct/BioGRID) [PMID 21145461]; HCFC1 (IntAct/BioGRID) [PMID 21145461, 35563538]; HDAC1 (BioGRID) [PMID 35563538]; HDAC2 (BioGRID) [PMID 35563538]; HDAC6 (BioGRID) [PMID 28599312]; HEATR1 (BioGRID) [PMID 35563538]; HEATR6 (BioGRID) [PMID 35563538]; HECA (BioGRID) [PMID 35563538]; HECTD1 (BioGRID) [PMID 35563538]; HECTD3 (BioGRID) [PMID 35563538]; HELLS (BioGRID) [PMID 35563538]; HEMK1 (BioGRID) [PMID 35563538]; HERC1 (BioGRID) [PMID 35563538]; HERC5 (BioGRID) [PMID 35671810]; HEXA (BioGRID) [PMID 35563538]; HEXB (BioGRID) [PMID 35563538]; HGS (BioGRID) [PMID 35563538]; HIC2 (BioGRID) [PMID 35563538]; HIGD1A (BioGRID) [PMID 35563538]; HIRA (BioGRID) [PMID 25011449]; HK2 (IntAct/BioGRID) [PMID 21145461, 35563538]; HK3 (IntAct) [PMID 21145461]; HLA-C (BioGRID) [PMID 35563538]; HLA-DMB (IntAct/BioGRID) [PMID 21988832].
CUL3 interacts with HLA-H (IntAct/BioGRID) [PMID 21145461]; HLTF (BioGRID) [PMID 35563538]; HMCN1 (BioGRID) [PMID 35563538]; HMGA1 (BioGRID) [PMID 35271311]; HMGB3P1 (BioGRID) [PMID 21145461]; HMMR (BioGRID) [PMID 35563538]; HNRNPA0 (IntAct/BioGRID) [PMID 21145461, 35563538]; HNRNPA1 (IntAct/BioGRID) [PMID 21145461, 35563538]; HNRNPA2B1 (IntAct/BioGRID) [PMID 21145461, 35563538]; HNRNPA3 (IntAct/BioGRID) [PMID 21145461, 35563538]; HNRNPAB (IntAct/BioGRID) [PMID 21145461, 35563538]; HNRNPC (IntAct/BioGRID) [PMID 21145461, 35563538]; HNRNPCL1 (IntAct/BioGRID) [PMID 21145461]; HNRNPD (IntAct/BioGRID) [PMID 21145461, 35563538]; HNRNPDL (IntAct/BioGRID) [PMID 21145461, 35563538]; HNRNPF (IntAct/BioGRID) [PMID 21145461, 35563538]; HNRNPH1 (IntAct/BioGRID) [PMID 21145461, 35563538, 35831314]; HNRNPH2 (BioGRID) [PMID 21145461, 35563538]; HNRNPH3 (IntAct/BioGRID) [PMID 21145461]; HNRNPK (IntAct/BioGRID) [PMID 21145461, 34857003, 35563538]; HNRNPL (IntAct/BioGRID) [PMID 21145461, 35563538]; HNRNPM (IntAct/BioGRID) [PMID 21145461, 35563538, 35831314]; HNRNPR (IntAct/BioGRID) [PMID 21145461, 35563538]; HNRNPU (IntAct/BioGRID) [PMID 21145461, 35563538]; HNRNPUL1 (IntAct/BioGRID) [PMID 21145461, 35563538].
CUL3 interacts with HNRNPUL2 (IntAct/BioGRID) [PMID 21145461, 35563538]; HOOK2 (BioGRID) [PMID 21145461]; HOOK3 (IntAct/BioGRID) [PMID 21145461]; HP1BP3 (IntAct/BioGRID) [PMID 21145461]; HPRT1 (IntAct/BioGRID) [PMID 21145461, 35563538]; HPS4 (BioGRID) [PMID 35563538]; HRAS (BioGRID) [PMID 30442762]; HS2ST1 (BioGRID) [PMID 35563538]; HSD17B10 (IntAct/BioGRID) [PMID 21145461, 35563538]; HSD17B12 (BioGRID) [PMID 35563538]; HSF2 (BioGRID) [PMID 19768582]; HSP90AA1 (IntAct/BioGRID) [PMID 21145461, 22939624, 35563538]; HSP90AA2P (IntAct) [PMID 21145461]; HSP90AB1 (IntAct/BioGRID) [PMID 21145461, 22939624]; HSP90AB2P (IntAct/BioGRID) [PMID 21145461]; HSP90AB3P (IntAct/BioGRID) [PMID 26949739]; HSP90B1 (IntAct/BioGRID) [PMID 21145461, 35563538]; HSP90B2P (IntAct) [PMID 21145461]; HSPA1A (BioGRID) [PMID 21145461, 35563538, 35831314]; HSPA1B (BioGRID) [PMID 21145461, 35563538, 35831314]; HSPA1L (IntAct/BioGRID) [PMID 21145461]; HSPA2 (BioGRID) [PMID 35831314]; HSPA4 (IntAct/BioGRID) [PMID 12684064, 21145461, 35563538]; HSPA4L (BioGRID) [PMID 35563538]; HSPA5 (IntAct/BioGRID) [PMID 21145461, 35563538].
CUL3 interacts with HSPA7 (BioGRID) [PMID 21145461, 35563538, 35831314]; HSPA8 (IntAct/BioGRID) [PMID 21145461]; HSPA9 (IntAct/BioGRID) [PMID 21145461, 35563538, 35831314]; HSPB1 (IntAct/BioGRID) [PMID 21145461, 35563538]; HSPBP1 (BioGRID) [PMID 35563538]; HSPD1 (IntAct/BioGRID) [PMID 12684064, 21145461, 35563538]; HSPE1 (BioGRID) [PMID 35563538]; HSPG2 (BioGRID) [PMID 35563538]; HSPH1 (IntAct/BioGRID) [PMID 21145461, 35563538]; HTATSF1 (IntAct/BioGRID) [PMID 21145461]; HTR7 (BioGRID) [PMID 22245496]; HTRA2 (BioGRID) [PMID 35563538]; HTT (IntAct) [PMID 32814053]; HUWE1 (IntAct/BioGRID) [PMID 21145461, 35563538]; HYDIN (BioGRID) [PMID 35563538]; HYOU1 (BioGRID) [PMID 35563538]; IARS1 (IntAct/BioGRID) [PMID 21145461, 35563538, 35831314]; IARS2 (BioGRID) [PMID 35563538]; IBA57 (BioGRID) [PMID 35563538]; IBTK (IntAct/BioGRID) [PMID 21145461, 25882842, 28514442, 29395067, 29695787, 33130828 and 4 more]; ICMT (BioGRID) [PMID 35563538]; ID4 (BioGRID) [PMID 35563538]; IDH3A (BioGRID) [PMID 35563538]; IFT140 (BioGRID) [PMID 35563538]; IFT52 (BioGRID) [PMID 35563538].
CUL3 interacts with IGBP1 (BioGRID) [PMID 35563538]; IGF1R (BioGRID) [PMID 35563538]; IGF2BP1 (IntAct/BioGRID) [PMID 21145461, 35563538]; IGF2BP2 (IntAct/BioGRID) [PMID 21145461]; IGF2BP3 (IntAct/BioGRID) [PMID 21145461]; IGFBP2 (BioGRID) [PMID 35563538]; IGFBP5 (BioGRID) [PMID 35563538]; IGFBP7 (BioGRID) [PMID 35563538]; IGFBPL1 (BioGRID) [PMID 35563538]; IGHV3OR15-7 (BioGRID) [PMID 21145461]; IKBKB (BioGRID) [PMID 19818716, 35563538]; IKBKG (BioGRID) [PMID 35563538]; ILF2 (IntAct/BioGRID) [PMID 21145461, 35563538]; ILF3 (IntAct/BioGRID) [PMID 21145461, 35563538]; ILK (BioGRID) [PMID 21145461, 35563538]; ILVBL (IntAct/BioGRID) [PMID 21145461, 35563538]; IMPDH2 (IntAct/BioGRID) [PMID 21145461]; INKA2 (BioGRID) [PMID 31081062]; INPP4A (BioGRID) [PMID 35563538]; INSR (BioGRID) [PMID 35563538]; INTS1 (BioGRID) [PMID 35563538]; INTS11 (BioGRID) [PMID 35563538]; INTS2 (BioGRID) [PMID 35563538]; INTS3 (BioGRID) [PMID 35563538]; INTS6 (BioGRID) [PMID 35563538].
CUL3 interacts with IPO11 (BioGRID) [PMID 35563538]; IPO4 (IntAct/BioGRID) [PMID 21145461, 35563538]; IPO5 (IntAct/BioGRID) [PMID 21145461, 35563538]; IPO7 (BioGRID) [PMID 35563538]; IPO8 (IntAct/BioGRID) [PMID 21145461, 35563538]; IPO9 (BioGRID) [PMID 35563538]; IPP (IntAct/BioGRID) [PMID 21145461, 28514442, 33961781, 34591642, 35563538]; IQCB1 (BioGRID) [PMID 35563538]; IQGAP1 (BioGRID) [PMID 35563538]; IQGAP2 (BioGRID) [PMID 35563538]; IQGAP3 (BioGRID) [PMID 35563538]; IRAK1 (IntAct/BioGRID) [PMID 21145461, 35563538]; IRF2BP1 (BioGRID) [PMID 35563538]; IRF2BP2 (BioGRID) [PMID 35563538]; IRF2BPL (BioGRID) [PMID 35563538]; IRS1 (BioGRID) [PMID 31515271]; IRS2 (BioGRID) [PMID 35563538]; IRS4 (IntAct/BioGRID) [PMID 21145461, 35563538]; ISCA1 (BioGRID) [PMID 35563538]; ISCU (BioGRID) [PMID 35563538]; ISYNA1 (BioGRID) [PMID 35563538]; ITCH (IntAct/BioGRID) [PMID 21145461]; ITGB1 (BioGRID) [PMID 35563538]; ITGB5 (BioGRID) [PMID 35563538]; ITPK1 (BioGRID) [PMID 35563538].
CUL3 interacts with ITPKC (BioGRID) [PMID 35563538]; ITPRID2 (BioGRID) [PMID 35563538]; JAG1 (BioGRID) [PMID 35563538]; JAG2 (BioGRID) [PMID 35563538]; KARS1 (BioGRID) [PMID 35563538]; KAT5 (BioGRID) [PMID 18397884]; KATNA1 (BioGRID) [PMID 19261606, 26344197]; KBTBD11 (BioGRID) [PMID 30837587]; KBTBD13 (IntAct/BioGRID) [PMID 22542517, 30190310]; KBTBD2 (IntAct/BioGRID) [PMID 21145461, 27708159, 28514442, 33961781, 34591642, 34878901 and 1 more]; KBTBD4 (IntAct/BioGRID) [PMID 21145461, 28514442, 30190310, 33130828, 33417871, 33961781 and 4 more]; KBTBD6 (IntAct/BioGRID) [PMID 19295130, 21145461, 25684205, 28514442, 30190310, 33961781 and 3 more]; KBTBD7 (IntAct/BioGRID) [PMID 20562859, 21145461, 25684205, 28514442, 30190310, 33130828 and 6 more]; KBTBD8 (IntAct/BioGRID) [PMID 21145461, 26399832, 29999490, 30190310, 34878901, 35563538]; KCMF1 (BioGRID) [PMID 35563538]; KCTD1 (IntAct) [PMID 30190310]; KCTD10 (IntAct/BioGRID) [PMID 19295130, 21145461, 25401743, 28499918, 28514442, 28963344 and 6 more]; KCTD11 (BioGRID) [PMID 20081843, 21237243, 25974686]; KCTD12 (IntAct/BioGRID) [PMID 21145461]; KCTD13 (IntAct/BioGRID) [PMID 19782033, 21145461, 25416956, 26100637, 28514442, 28963344 and 5 more]; KCTD17 (IntAct/BioGRID) [PMID 21145461, 25270598, 26334369, 28963344, 33130828, 33961781 and 3 more]; KCTD18 (IntAct/BioGRID) [PMID 21145461, 34591642, 35563538]; KCTD2 (IntAct/BioGRID) [PMID 21145461, 28060381, 28514442, 30190310, 34342229, 34878901 and 1 more]; KCTD20 (IntAct/BioGRID) [PMID 21145461, 28514442, 33961781, 34878901, 35563538]; KCTD21 (IntAct/BioGRID) [PMID 21145461].
CUL3 interacts with KCTD3 (IntAct/BioGRID) [PMID 21145461, 28514442, 33961781, 34591642, 34878901, 35563538]; KCTD5 (IntAct/BioGRID) [PMID 18573101, 21145461, 24747150, 26334369, 28963344, 32876072 and 4 more]; KCTD6 (IntAct/BioGRID) [PMID 21145461, 22573887, 25416956, 25974686, 26334369, 27152988 and 5 more]; KCTD7 (IntAct/BioGRID) [PMID 21145461, 22748208, 30295347, 32296183, 35921411]; KCTD9 (IntAct/BioGRID) [PMID 21145461, 25416956, 26334369, 28514442, 32296183, 33130828 and 3 more]; KCTD9P3 (BioGRID) [PMID 21145461]; KDM1A (BioGRID) [PMID 35563538]; KDM1B (BioGRID) [PMID 35563538]; KDM2A (BioGRID) [PMID 35563538]; KDM3A (BioGRID) [PMID 35563538]; KDM3B (BioGRID) [PMID 35563538]; KDM5C (BioGRID) [PMID 35563538]; KDM6A (BioGRID) [PMID 35563538]; KEAP1 (IntAct/DIP/BioGRID) [PMID 15282312, 15367669, 15572695, 15601839, 15983046, 16449638 and 35 more]; KEL (IntAct/BioGRID) [PMID 21145461]; KHDRBS1 (IntAct/BioGRID) [PMID 21145461, 35563538]; KHSRP (IntAct/BioGRID) [PMID 21145461, 27899653, 35563538]; KIF11 (BioGRID) [PMID 35563538]; KIF13B (IntAct/BioGRID) [PMID 21145461]; KIF14 (BioGRID) [PMID 31586073]; KIF18B (BioGRID) [PMID 35563538]; KIF20A (BioGRID) [PMID 35563538]; KIF2C (BioGRID) [PMID 35563538]; KIF4A (BioGRID) [PMID 35563538]; KIF5B (BioGRID) [PMID 35563538].
CUL3 interacts with KLC1 (BioGRID) [PMID 35563538]; KLHL1 (IntAct/BioGRID) [PMID 30190310, 34878901]; KLHL10 (IntAct/BioGRID) [PMID 28514442, 33961781]; KLHL11 (IntAct/BioGRID) [PMID 21145461, 23349464, 28514442, 33130828, 33961781, 35563538]; KLHL12 (IntAct/BioGRID/HPRD) [PMID 16547521, 17543862, 18303015, 19295130, 21145461, 25416956 and 8 more]; KLHL13 (IntAct/BioGRID) [PMID 17543862, 19295130, 19995937, 21145461, 30190310, 31515271 and 5 more]; KLHL15 (IntAct/BioGRID) [PMID 21145461, 23135275, 27561354, 28514442, 33130828, 33961781 and 1 more]; KLHL17 (IntAct/BioGRID) [PMID 21145461, 35563538]; KLHL18 (IntAct/BioGRID) [PMID 19295130, 21145461, 23213400, 28514442, 33130828, 33292627 and 4 more]; KLHL2 (IntAct/BioGRID) [PMID 21145461, 23838290, 25416956, 28514442, 30190310, 31515488 and 3 more]; KLHL20 (IntAct/BioGRID) [PMID 20389280, 21145461, 24768539, 25619834, 28514442, 30190310 and 4 more]; KLHL21 (IntAct/BioGRID) [PMID 19995937, 21145461, 27387502, 28514442, 30190310, 33130828 and 3 more]; KLHL22 (IntAct/BioGRID) [PMID 17543862, 19295130, 19995937, 21145461, 27561354, 28514442 and 6 more]; KLHL23 (IntAct/BioGRID) [PMID 21145461, 28514442, 30190310, 33130828, 33961781, 34591642 and 2 more]; KLHL24 (IntAct/BioGRID) [PMID 21145461, 28514442, 30190310, 33130828, 33961781, 34591642 and 2 more]; KLHL25 (IntAct/BioGRID) [PMID 21145461, 22578813, 27664236, 28514442, 30190310, 33130828 and 4 more]; KLHL26 (IntAct/BioGRID) [PMID 21145461, 28514442, 30190310, 33961781, 34591642, 34878901 and 1 more]; KLHL28 (IntAct/BioGRID) [PMID 21145461, 28514442, 33961781, 34591642, 35563538]; KLHL3 (IntAct/BioGRID) [PMID 23387299, 23453970, 23573258, 23576762, 23665031, 23838290 and 11 more]; KLHL34 (BioGRID) [PMID 33961781]; KLHL36 (IntAct/BioGRID) [PMID 21145461, 28514442, 33961781, 34591642, 34878901, 35563538]; KLHL4 (IntAct/BioGRID) [PMID 21145461, 30190310, 32753315]; KLHL41 (BioGRID) [PMID 15983046]; KLHL42 (IntAct/BioGRID) [PMID 19256485, 19261606, 19295130, 21145461, 25011449, 28514442 and 6 more]; KLHL5 (IntAct/BioGRID) [PMID 21145461, 21988832, 30190310, 31652307, 34591642, 34878901 and 1 more].
CUL3 interacts with KLHL6 (BioGRID) [PMID 28807996, 29695787]; KLHL7 (IntAct/BioGRID) [PMID 21145461, 21828050, 28514442, 30190310, 33961781, 34591642 and 2 more]; KLHL8 (IntAct/BioGRID) [PMID 19158078, 21145461, 28514442, 30190310, 33130828, 33961781 and 3 more]; KLHL9 (IntAct/BioGRID) [PMID 17543862, 19295130, 19995937, 20554658, 21145461, 30190310 and 5 more]; KMT2C (BioGRID) [PMID 35563538]; KMT2D (BioGRID) [PMID 35563538]; KNDC1 (IntAct/BioGRID) [PMID 21145461]; KNTC1 (BioGRID) [PMID 35563538]; KPNA1 (IntAct/BioGRID) [PMID 21145461]; KPNA2 (BioGRID) [PMID 21145461, 35563538]; KPNA3 (IntAct/BioGRID) [PMID 21145461, 35563538]; KPNA4 (IntAct/BioGRID) [PMID 21145461, 35563538]; KPNA5 (IntAct/BioGRID) [PMID 21145461]; KPNA6 (IntAct/BioGRID) [PMID 21145461, 35563538]; KPNB1 (IntAct/BioGRID) [PMID 21145461, 35563538]; KRAS (BioGRID) [PMID 31337872]; KRBA1 (BioGRID) [PMID 35563538]; KRBOX4 (BioGRID) [PMID 35563538]; KRBOX5 (BioGRID) [PMID 35563538]; KRR1 (IntAct/BioGRID) [PMID 21145461]; KRT1 (IntAct/BioGRID) [PMID 21145461, 35563538]; KRT10 (IntAct/BioGRID) [PMID 21145461, 35563538]; KRT13 (IntAct/BioGRID) [PMID 21145461]; KRT14 (IntAct/BioGRID) [PMID 21145461]; KRT16 (IntAct/BioGRID) [PMID 21145461].
CUL3 interacts with KRT18 (BioGRID) [PMID 35563538]; KRT19 (BioGRID) [PMID 35563538]; KRT2 (IntAct/BioGRID) [PMID 21145461]; KRT24 (IntAct/BioGRID) [PMID 21145461]; KRT31 (IntAct/BioGRID) [PMID 21145461]; KRT33B (IntAct/BioGRID) [PMID 21145461]; KRT36 (IntAct/BioGRID) [PMID 21145461]; KRT4 (IntAct/BioGRID) [PMID 21145461]; KRT5 (IntAct/BioGRID) [PMID 21145461]; KRT6B (IntAct/BioGRID) [PMID 21145461]; KRT71 (IntAct/BioGRID) [PMID 21145461]; KRT75 (IntAct/BioGRID) [PMID 21145461]; KRT76 (IntAct/BioGRID) [PMID 21145461]; KRT78 (IntAct/BioGRID) [PMID 21145461]; KRT8 (BioGRID) [PMID 35563538]; KRT84 (IntAct/BioGRID) [PMID 21145461]; KRT85 (IntAct/BioGRID) [PMID 21145461]; KRT9 (IntAct/BioGRID) [PMID 21145461]; L2HGDH (BioGRID) [PMID 35563538]; L3MBTL3 (BioGRID) [PMID 35563538]; LAMA1 (BioGRID) [PMID 35563538]; LAMA3 (BioGRID) [PMID 35563538]; LAMA4 (BioGRID) [PMID 35563538]; LAMA5 (BioGRID) [PMID 35563538]; LAMB1 (BioGRID) [PMID 35563538].
CUL3 interacts with LAMB2 (BioGRID) [PMID 35563538]; LAMB3 (BioGRID) [PMID 35563538]; LAMC1 (BioGRID) [PMID 35563538]; LAMC2 (BioGRID) [PMID 35563538]; LANCL1 (IntAct/BioGRID) [PMID 21145461, 35563538]; LANCL2 (BioGRID) [PMID 35563538]; LARP1 (IntAct/BioGRID) [PMID 21145461, 35563538]; LARP1B (IntAct/BioGRID) [PMID 21145461]; LARP4 (IntAct/BioGRID) [PMID 21145461]; LARP4B (IntAct/BioGRID) [PMID 21145461]; LARS1 (IntAct/BioGRID) [PMID 21145461, 26949739, 35563538, 35831314]; LAS1L (IntAct/BioGRID) [PMID 21145461, 35563538]; LASP1 (BioGRID) [PMID 35563538]; LATS1 (BioGRID) [PMID 32460168]; LCK (BioGRID) [PMID 35563538]; LCMT1 (BioGRID) [PMID 35563538]; LDHA (IntAct/BioGRID) [PMID 21145461, 35563538]; LDHB (IntAct/BioGRID) [PMID 21145461, 35563538]; LDHD (BioGRID) [PMID 21145461]; LDLR (BioGRID) [PMID 35563538]; LGALS3BP (IntAct/BioGRID) [PMID 21145461, 35563538]; LGMN (BioGRID) [PMID 35563538]; LIMA1 (BioGRID) [PMID 35563538]; LIMD1 (BioGRID) [PMID 35563538]; LIMD2 (BioGRID) [PMID 35563538].
CUL3 interacts with LIMK2 (BioGRID) [PMID 35563538]; LIMS1 (BioGRID) [PMID 35563538]; LLGL1 (IntAct/BioGRID) [PMID 21145461, 35563538]; LMCD1 (BioGRID) [PMID 35563538]; LMF2 (BioGRID) [PMID 35563538]; LMNA (IntAct/BioGRID) [PMID 29568061, 35563538]; LMNB1 (BioGRID) [PMID 35563538]; LNPK (BioGRID) [PMID 27716508, 32433973]; LPCAT1 (BioGRID) [PMID 35563538]; LPGAT1 (BioGRID) [PMID 35563538]; LPL (IntAct/BioGRID) [PMID 21145461]; LPP (BioGRID) [PMID 35563538]; LRFN2 (BioGRID) [PMID 25011449]; LRP1 (BioGRID) [PMID 35563538]; LRP1B (BioGRID) [PMID 35563538]; LRP2 (BioGRID) [PMID 35563538]; LRP4 (BioGRID) [PMID 35563538]; LRP8 (BioGRID) [PMID 35563538]; LRPAP1 (BioGRID) [PMID 35563538]; LRPPRC (BioGRID) [PMID 35563538]; LRR1 (BioGRID) [PMID 25011449]; LRRC1 (BioGRID) [PMID 35563538]; LRRC41 (BioGRID) [PMID 35563538]; LRRC42 (IntAct/BioGRID) [PMID 21145461, 28514442, 33961781]; LRRC59 (BioGRID) [PMID 35563538].
CUL3 interacts with LRRC7 (BioGRID) [PMID 25011449]; LRRC8B (BioGRID) [PMID 25011449]; LRRK1 (BioGRID) [PMID 25011449]; LRRK2 (IntAct) [PMID 31046837]; LRSAM1 (BioGRID) [PMID 35563538]; LSM12 (IntAct/BioGRID) [PMID 21145461]; LSM7 (BioGRID) [PMID 35563538]; LTBP1 (BioGRID) [PMID 35563538]; LTBP3 (BioGRID) [PMID 35563538]; LTBP4 (BioGRID) [PMID 35563538]; LTN1 (BioGRID) [PMID 35563538]; LTV1 (BioGRID) [PMID 35563538]; LUC7L2 (IntAct/BioGRID) [PMID 21145461]; LUC7L3 (BioGRID) [PMID 35563538]; LYAR (IntAct/BioGRID) [PMID 21145461, 35563538]; LYRM2 (BioGRID) [PMID 35563538]; LZTR1 (IntAct/BioGRID) [PMID 21145461, 30442762, 30442766, 30481304, 30872527, 34878901]; MACF1 (IntAct/BioGRID) [PMID 21145461, 35563538]; MACROH2A1 (BioGRID) [PMID 15897469]; MAD2L1 (IntAct/BioGRID) [PMID 21145461, 35563538]; MADD (BioGRID) [PMID 35563538]; MAEA (BioGRID) [PMID 35563538]; MAFG (BioGRID) [PMID 35563538]; MAFK (BioGRID) [PMID 35563538]; MAGED1 (IntAct/BioGRID) [PMID 21145461, 35563538].
CUL3 interacts with MAGED2 (IntAct/BioGRID) [PMID 21145461, 35563538]; MALSU1 (BioGRID) [PMID 35563538]; MALT1 (BioGRID) [PMID 35563538]; MAP1B (IntAct/BioGRID) [PMID 21145461, 35563538]; MAP1LC3B (BioGRID) [PMID 25684205]; MAP1LC3C (BioGRID) [PMID 25684205]; MAP2K3 (BioGRID) [PMID 35563538]; MAP2K7 (BioGRID) [PMID 35563538]; MAP3K5 (BioGRID) [PMID 35563538]; MAP4K4 (BioGRID) [PMID 35563538]; MAPK6 (BioGRID) [PMID 35563538]; MAPKAP1 (BioGRID) [PMID 35563538]; MAPKAPK2 (IntAct/BioGRID) [PMID 21145461]; MAPT (IntAct) [PMID 35063084]; MARF1 (BioGRID) [PMID 35563538]; MARS1 (IntAct/BioGRID) [PMID 21145461, 35563538]; MASP1 (IntAct/BioGRID) [PMID 21145461]; MAST2 (BioGRID) [PMID 35563538]; MAST3 (BioGRID) [PMID 35563538]; MASTL (BioGRID) [PMID 35563538]; MAT2A (IntAct/BioGRID) [PMID 21145461, 27213918]; MATN2 (BioGRID) [PMID 35563538]; MATR3 (IntAct/BioGRID) [PMID 21145461, 35563538]; MAZ (BioGRID) [PMID 35563538]; MBD3 (BioGRID) [PMID 33016927].
CUL3 interacts with MBNL1 (BioGRID) [PMID 35563538]; MBNL2 (BioGRID) [PMID 35563538]; MCCC2 (IntAct/BioGRID) [PMID 21145461, 35563538]; MCM3 (IntAct/BioGRID) [PMID 21145461, 35563538]; MCM3AP (BioGRID) [PMID 35563538]; MCM4 (IntAct/BioGRID) [PMID 26949739, 35563538]; MCM5 (BioGRID) [PMID 35563538]; MCM6 (IntAct/BioGRID) [PMID 21145461]; MCM7 (IntAct/BioGRID) [PMID 21145461, 26188516, 35563538]; MCMBP (IntAct/BioGRID) [PMID 21145461, 35563538]; MDN1 (BioGRID) [PMID 35563538]; ME1 (BioGRID) [PMID 22863883]; MED15 (BioGRID) [PMID 35563538]; MEGF8 (BioGRID) [PMID 35563538]; MELK (BioGRID) [PMID 35563538]; MEMO1 (BioGRID) [PMID 21145461]; MEPCE (IntAct/BioGRID) [PMID 21145461]; METAP1 (BioGRID) [PMID 35563538]; METTL13 (IntAct/BioGRID) [PMID 21145461]; METTL15 (IntAct/BioGRID) [PMID 21145461]; MEX3B (BioGRID) [PMID 35563538]; MEX3C (BioGRID) [PMID 35563538]; MEX3D (BioGRID) [PMID 35563538]; MGRN1 (BioGRID) [PMID 35563538]; MIB2 (BioGRID) [PMID 35563538].
CUL3 interacts with MICALL1 (BioGRID) [PMID 35563538]; MICALL2 (BioGRID) [PMID 35563538]; MICOS13 (BioGRID) [PMID 35563538]; MICU1 (BioGRID) [PMID 35563538]; MICU2 (BioGRID) [PMID 35563538]; MID1 (BioGRID) [PMID 35563538]; MID2 (BioGRID) [PMID 35563538]; MIOS (BioGRID) [PMID 35563538]; MIPEP (IntAct/BioGRID) [PMID 21145461]; MIS18A (BioGRID) [PMID 35563538]; MIS18BP1 (BioGRID) [PMID 35563538]; MKI67 (BioGRID) [PMID 35563538]; MKRN2 (BioGRID) [PMID 35563538]; MLF2 (BioGRID) [PMID 35563538]; MLH1 (BioGRID) [PMID 35563538]; MLH3 (BioGRID) [PMID 35563538]; MLKL (BioGRID) [PMID 35563538]; MLLT11 (IntAct/BioGRID) [PMID 21145461, 35563538]; MLLT6 (IntAct/BioGRID) [PMID 21145461]; MMS19 (IntAct/BioGRID) [PMID 21145461, 35563538]; MNAT1 (BioGRID) [PMID 35563538]; MOCS1 (BioGRID) [PMID 35563538]; MOGS (BioGRID) [PMID 35563538]; MON2 (BioGRID) [PMID 35563538]; MORC3 (BioGRID) [PMID 35563538].
CUL3 interacts with MOV10 (IntAct/BioGRID) [PMID 21145461]; MPI (BioGRID) [PMID 35563538]; MRE11 (BioGRID) [PMID 35563538]; MRM2 (IntAct) [PMID 34591642]; MRPL1 (IntAct/BioGRID) [PMID 21145461]; MRPL11 (IntAct/BioGRID) [PMID 21145461]; MRPL12 (IntAct/BioGRID) [PMID 21145461, 35563538]; MRPL13 (BioGRID) [PMID 35563538]; MRPL14 (IntAct/BioGRID) [PMID 21145461]; MRPL19 (IntAct/BioGRID) [PMID 21145461]; MRPL2 (BioGRID) [PMID 21145461]; MRPL21 (IntAct/BioGRID) [PMID 21145461]; MRPL24 (IntAct/BioGRID) [PMID 21145461]; MRPL28 (BioGRID) [PMID 21145461]; MRPL30 (IntAct) [PMID 21145461]; MRPL37 (IntAct/BioGRID) [PMID 21145461]; MRPL39 (IntAct/BioGRID) [PMID 21145461]; MRPL4 (IntAct/BioGRID) [PMID 21145461, 35563538]; MRPL44 (IntAct/BioGRID) [PMID 21145461]; MRPL45 (IntAct/BioGRID) [PMID 21145461]; MRPL47 (BioGRID) [PMID 35563538]; MRPL49 (IntAct/BioGRID) [PMID 21145461]; MRPL50 (IntAct/BioGRID) [PMID 21145461]; MRPS11 (IntAct/BioGRID) [PMID 21145461]; MRPS15 (IntAct/BioGRID) [PMID 21145461].
CUL3 interacts with MRPS16 (BioGRID) [PMID 35563538]; MRPS18B (IntAct/BioGRID) [PMID 21145461]; MRPS2 (BioGRID) [PMID 35563538]; MRPS21 (IntAct/BioGRID) [PMID 21145461]; MRPS22 (IntAct/BioGRID) [PMID 21145461, 35563538]; MRPS23 (IntAct/BioGRID) [PMID 21145461, 35563538]; MRPS26 (IntAct/BioGRID) [PMID 21145461]; MRPS27 (IntAct/BioGRID) [PMID 21145461, 35563538]; MRPS28 (IntAct/BioGRID) [PMID 21145461, 35563538]; MRPS31 (IntAct/BioGRID) [PMID 21145461, 35563538]; MRPS34 (IntAct/BioGRID) [PMID 21145461, 35563538]; MRPS35 (BioGRID) [PMID 21145461, 35563538]; MRPS5 (IntAct/BioGRID) [PMID 21145461, 35563538]; MRPS6 (BioGRID) [PMID 35563538]; MRPS7 (IntAct/BioGRID) [PMID 21145461]; MRPS9 (IntAct/BioGRID) [PMID 21145461, 35563538]; MRTO4 (IntAct/BioGRID) [PMID 21145461, 35563538]; MSH2 (BioGRID) [PMID 35563538]; MSH6 (IntAct/BioGRID) [PMID 21145461, 35563538]; MSI1 (BioGRID) [PMID 35563538]; MSI2 (IntAct/BioGRID) [PMID 21145461, 35563538]; MT-CO2 (IntAct) [PMID 21145461]; MTA2 (IntAct/BioGRID) [PMID 21145461, 35563538]; MTA3 (BioGRID) [PMID 35563538]; MTCL2 (BioGRID) [PMID 35563538].
CUL3 interacts with MTDH (IntAct/BioGRID) [PMID 21145461]; MTFR1L (BioGRID) [PMID 35563538]; MTFR2 (IntAct/BioGRID) [PMID 21145461]; MTHFD1 (IntAct/BioGRID) [PMID 21145461, 35563538]; MTHFD1L (IntAct/BioGRID) [PMID 21145461, 35563538]; MTHFD2 (IntAct/BioGRID) [PMID 21145461]; MTMR3 (IntAct/BioGRID) [PMID 21145461, 35563538]; MTMR4 (BioGRID) [PMID 35563538]; MTMR9 (IntAct/BioGRID) [PMID 21145461]; MTNR1A (IntAct/BioGRID) [PMID 26514267]; MTNR1B (IntAct/BioGRID) [PMID 26514267]; MTPAP (BioGRID) [PMID 35563538]; MTR (BioGRID) [PMID 35563538]; MTREX (BioGRID) [PMID 21145461, 35563538]; MUTYH (BioGRID) [PMID 35563538]; MYBBP1A (IntAct/BioGRID) [PMID 21145461, 35563538]; MYCBP2 (BioGRID) [PMID 35563538]; MYCN (BioGRID) [PMID 35013218]; MYH10 (BioGRID) [PMID 35563538]; MYH14 (BioGRID) [PMID 35563538]; MYH9 (BioGRID) [PMID 35563538]; MYL12A (BioGRID) [PMID 35563538]; MYL6 (BioGRID) [PMID 35563538]; MYL6B (BioGRID) [PMID 35563538]; MYNN (BioGRID) [PMID 25011449].
CUL3 interacts with MYO10 (BioGRID) [PMID 35563538]; MYO18A (BioGRID) [PMID 35563538]; MYO1B (BioGRID) [PMID 35563538]; MYO1C (BioGRID) [PMID 35563538]; MYO1D (BioGRID) [PMID 35563538]; MYO6 (BioGRID) [PMID 35563538]; MYO9B (BioGRID) [PMID 35563538]; MZT2B (BioGRID) [PMID 35563538]; N4BP1 (IntAct/BioGRID) [PMID 21145461, 35563538]; NAA40 (BioGRID) [PMID 35563538]; NAALADL2 (IntAct/BioGRID) [PMID 21145461]; NAB2 (BioGRID) [PMID 35831314]; NABP2 (BioGRID) [PMID 35563538]; NACA (IntAct/BioGRID) [PMID 21145461, 35563538]; NACC1 (BioGRID) [PMID 17699672]; NADK (BioGRID) [PMID 35563538]; NANOG (BioGRID) [PMID 30595538]; NAP1L1 (IntAct/BioGRID) [PMID 21145461, 35563538]; NAP1L4 (IntAct/BioGRID) [PMID 21145461, 35563538]; NARF (BioGRID) [PMID 35563538]; NASP (BioGRID) [PMID 35563538]; NAT10 (IntAct/BioGRID) [PMID 21145461]; NBAS (BioGRID) [PMID 35563538]; NCAPD3 (BioGRID) [PMID 35563538]; NCAPG (IntAct/BioGRID) [PMID 21145461].